Organism: Aspergillus nidulans FGSC A4
Source: Gene Ontology annotations
Aspect: biological process
Evidence codes: IBA biological aspect of ancestor

Genes annotated directly (3):
- ANIA_08029 (protein trkB): involved in, IBA
- ANIA_05636 (protein trkA): involved in, IBA
- ANIA_10136 (putative potassium transporter): involved in, IBA

GO term: potassium ion import across plasma membrane
The directed movement of potassium ions from outside of a cell, across the plasma membrane and into the cytosol.
Identifier: GO:1990573
Parent terms: is a potassium ion transmembrane transport; is a inorganic cation import across plasma membrane
